GO term: pericentric heterochromatin
Species: Schizosaccharomyces pombe
Database: Gene Ontology annotations
Description: Heterochromatin that is located adjacent to the CENP-A rich centromere 'central core' and characterized by methylated H3 histone at lysine 9 (H3K9me2/H3K9me3).
Identifier: GO:0005721
Synonyms: centric heterochromatin; centromeric heterochromatin
Parent terms: is a heterochromatin; part of chromosome, centromeric region
Aspect: cellular component
Evidence codes: EXP inferred from experiment; IBA biological aspect of ancestor; IDA direct assay; IEA electronic annotation; IPI physical interaction; NAS non-traceable author statement

Genes annotated directly (62):
- ago1 (argonaute): is active in, IDA PMID:15475954
- bir1 (survivin Bir1): is active in, IDA PMID:20929775
- chp1 (heterochromatin (HP1) family chromodomain protein Chp1): is active in, IDA PMID:10766735; IDA PMID:15372076; IDA PMID:15475954; IDA PMID:15743828; 2 more | located in, IEA
- chp2 (heterochromatin (HP1) family chromodomain protein Chp2): is active in, IDA PMID:15372076; IDA PMID:18809570; IDA PMID:20299449; IBA
- cid12 (poly(A) polymerase Cid12): is active in, IPI with rdp1 PMID:15607976
- clr1 (SHREC complex intermodule linker subunit Clr1): is active in, IDA PMID:17289569
- clr2 (SHREC complex subunit Clr2): is active in, IDA PMID:17289569
- clr3 (class 2 histone deacetylase Clr3): is active in, EXP PMID:16079916; IDA PMID:17289569
- clr4 (histone lysine H3-K9 methyltransferase (Suv39) Clr4): is active in, IDA PMID:18345014 | located in, NAS PMID:24449894; IEA
- cul4 (CLRC complex subunit, cullin 4): is active in, IDA PMID:18345014 | located in, NAS PMID:24449894
- cut4 (anaphase-promoting complex platform subcomplex scaffold subunit Apc1): is active in, IDA PMID:19117951
- cut9 (anaphase-promoting complex TPR lobe subcomplex subunit Cut9/Apc6): is active in, IDA PMID:19117951
- cwf10 (GTPase Cwf10): is active in, IDA PMID:18948543
- dcr1 (dicer): is active in, IDA PMID:21151114
- dsh1 (protein dsh1): is active in, IDA PMID:22895252
- epe1 (Jmjc domain-containing protein Epe1): is active in, IDA PMID:16762840
- ers1 (RNA-silencing factor Ers1): is active in, IDA PMID:22474355
- gcn5 (SAGA complex histone acetyltransferase catalytic subunit Gcn5): is active in, EXP PMID:30573453
- grc3 (polynucleotide kinase Grc3): is active in, IDA PMID:21385875
- hht1 (histone H3 h3.1): is active in, IDA PMID:20929775 | located in, IEA
- hht2 (histone H3 h3.2): is active in, IDA PMID:20929775 | located in, IEA
- hht3 (histone H3 h3.3): is active in, IDA PMID:20929775 | located in, IEA
- hrk1 (haspin-like kinase Hrk1): is active in, IDA PMID:20929775
- hrr1 (helicase Hrr1): is active in, IPI with rdp1 PMID:15607976
- hst2 (histone deacetylase, Sirtuin family, NAD-dependent Hst2): is active in, IDA PMID:17446861
- hst4 (histone deacetylase, Sirtuin family, NAD-dependent Hst4): is active in, IDA PMID:17446861
- hta1 (histone H2A alpha): is active in, IDA PMID:20661445; IDA PMID:20929775 | located in, IEA
- hta2 (histone H2A beta): is active in, IDA PMID:20661445; IDA PMID:20929775 | located in, IEA
- lem2 (LEM domain nuclear inner membrane protein Heh1/Lem2): is active in, IDA (coincident with SO:0001796) PMID:26744419
- lid2 (Lid2 complex histone demethylase subunit Lid2): is active in, IDA PMID:18957202
- lsd1 (histone demethylase SWIRM1): is active in, IDA PMID:17371846 | located in, IEA
- lsd2 (histone demethylase SWIRM2): is active in, IDA PMID:17371846 | located in, IEA
- mit1 (SHREC complex ATP-dependent chromatin remodeller Mit1): is active in, IDA PMID:17289569
- mms19 (TFIIH regulator Mms19): is active in, EXP (existence overlaps mitotic S phase) PMID:21725325
- moc3 (DNA-binding transcription factor Moc3): is active in, EXP PMID:39747188
- mst1 (histone acetyltransferase, KAT5 family Mst1): is active in, IDA PMID:20299449
- nse4 (non-structural maintenance of chromosome element 4): is active in, IDA PMID:26446992
- pds5 (sister chromatid cohesion factor Pds5): is active in, IDA PMID:11598020; IDA PMID:31278118
- phf1 (PHD finger domain-containing protein Phf1): is active in, IPI with lsd1 PMID:17371846 | located in, IEA
- phf2 (Lsd1/2 complex PHD finger domain-containing protein Phf2): is active in, IPI with lsd1 PMID:17371846 | located in, IEA
- php2 (CCAAT-binding factor complex subunit Php2): is active in, EXP (coincident with SO:0001641) PMID:39747188
- php3 (CCAAT-binding factor complex subunit Php3): is active in, EXP (coincident with SO:0001641) PMID:39747188; EXP PMID:39747188
- php5 (CCAAT-binding factor complex histone fold subunit Php5): is active in, EXP (coincident with SO:0001641) PMID:39747188
- pku70 (Ku domain protein Pku70): is active in, IDA PMID:23084836
- psc3 (mitotic cohesin complex non-SMC subunit Psc3): is active in, IDA PMID:11780129; IDA PMID:20929775
- pst1 (Clr6 I prime and Rpd3L histone deacetylase complex subunit Pst1): is active in, IDA PMID:12526748; IDA (coincident with SO:0001795) PMID:12526748
- rad21 (mitotic cohesin complex non-SMC subunit Rad21): is active in, IDA PMID:11598020; IDA (existence overlaps mitotic M phase) PMID:25847133
- raf1 (CLRC ubiquitin ligase complex WD repeat subunit Raf1/Dos1): is active in, IDA PMID:18345014; IDA PMID:18957202 | located in, NAS PMID:24449894
- raf2 (CLRC ubiquitin ligase complex subunit Raf2): is active in, IDA PMID:18345014 | located in, NAS PMID:24449894
- rbx1 (SCF ubiquitin ligase complex subunit Rbx1): located in, NAS PMID:24449894
- rdp1 (RNA-directed RNA polymerase (RDRC) Rdp1): is active in, IDA PMID:15615848
- rec8 (meiotic cohesin complex kleisin subunit Rec8): is active in, IDA (existence overlaps meiotic cell cycle phase) PMID:10440376
- rik1 (CLRC ubiquitin ligase complex WD repeat protein Rik1): is active in, IDA PMID:18345014 | located in, NAS PMID:24449894
- rpb2 (DNA-directed RNA polymerase II subunit Rpb2): is active in, IDA PMID:15947136
- sgo1 (shugoshin Sgo1): is active in, IDA (existence overlaps meiotic prophase I) PMID:14730319; IDA (existence overlaps meiotic metaphase I) PMID:14730319; IDA (existence overlaps mitotic M phase) PMID:19965387; IDA (existence overlaps meiosis I cell cycle phase) PMID:19965387
- sgo2 (shugoshin Sgo2): is active in, IDA (existence overlaps mitotic metaphase) PMID:14730319
- sir2 (histone deacetylase, Sirtuin family, NAD-dependent Sir2): is active in, EXP PMID:16079916; IDA PMID:17446861
- spt6 (transcription elongation factor Spt6): is active in, IDA PMID:21844224
- spt7 (SAGA complex bromodomain subunit Spt7): is active in, EXP PMID:30573453
- stc1 (CLRC complex-Argonaute linker protein Stc1): is active in, IDA PMID:20211136
- swi6 (heterochromatin (HP1) family chromodomain protein Swi6): is active in, IDA PMID:10766735; IDA (coincident with SO:0001798) PMID:11283354; IDA (coincident with SO:0001799) PMID:11283354; IDA PMID:11553715; 7 more
- tas3 (RITS complex subunit 3): is active in, IDA PMID:15475954; IDA PMID:15743828

Shown not to apply (3):
- arb1 (argonaute inhibitor protein 1): is active in, IDA PMID:17310250
- arb2 (argonaute binding protein 2): is active in, IDA PMID:17310250
- set3 (putative histone H3 lysine methyltransferase Set3): is active in, IDA PMID:27538348

Complexes and other annotated entities (1):
- CLR4 E3 ubiquitin ligase/methyltransferase complex: located in, NAS PMID:24449894
